# ZNF213 (zinc finger protein 213)

Organism: Homo sapiens
Source: ChEA3 tissue library, brain
Content: genes co-expressed with the factor in samples of this tissue

Co-expressed genes (300):
TBC1D10B APLP1 CLIP3 CKB ATN1 PRR36 DTX1 MAP3K10 SLC22A17 HDAC5 TESK1 DUSP8 NLGN2 TMEM59L TNPO2 PCSK1N ATP1B2 MAPT CACNG7 SEPTIN3 PHF1 HHAT AJM1 TLCD3B NACAD
MT-ND4 NRXN2 HID1 WBP2 FXYD6 CAMSAP3 IGSF8 SAMD14 GDI1 IRF2BP1 IGLON5 PACS2 LMTK3 ARHGAP23 MAPK8IP1 RAB3A MGRN1 MAST1 ABHD8 PLPPR2 CLIP2 MT-ND2 RUSC2 GRIK5 SIRT2
SREBF2 TUBB4A DBNDD1 OR5D16 OR5BB1P PDZD4 PIANP APC2 ADGRL1 ATP6AP1 TMEM151A DOC2B CC2D1A PIP5K1C KLC2 RAB11B SPSB3 PALM RHBDD2 ARHGAP33 MLF2 ATP13A2 PLD3 SCRT1 SCAF1
CTIF USP11 GNG3 NRSN2 FAM3A SLC27A1 SRCIN1 CELF3 TP53INP2 ABCA3 FKBP8 GRK2 BSG NYAP1 GNAO1 GRINA L1CAM GGT7 UBA1 TUBB2A SEZ6L2 EVI5L MT-CO1 ROGDI HDAC10
ATCAY TOM1L2 LHFPL4 ZNF358 EEF1A2 AGAP3 CDK5R2 ZER1 CAMTA2 MAPRE3 JPH3 MTSS2 SHFL TNK2 SEPTIN5 TMEM175 ACTL6B TBC1D17 CIC DISP2 H1-0 ABTB1 GNPDA1 PRRT2 TTC9B
KIF1A ADGRB2 PANX2 PNPLA6 TPCN1 PPP2R5B CDC42EP1 PTGDS LRRC4B RNF208 ATP6V0E2 BRSK1 MCOLN1 SYT5 STX1B NCAM1 REEP2 SNCB PRRT1 ATP5F1B MAPK8IP3 ALDOA SELENOW GPR162 GSK3A
STAC2 FLYWCH1 BEGAIN KIFC2 MAP1LC3A STMN4 SHISA7 MTCL2 RUSF1 NEURL1 ZMIZ2 YPEL3 PRRC2A ATP1A3 HCN2 MT-ND4L EFHD1 JPH4 SCAMP5 DPP7 PHLDB1 ACAP3 CTSF GIT1 SHISA4
CLEC2L POLR2A AP2M1 MEGF8 SBF1 BLCAP RETREG2 TLE5 MATCAP1 BTBD2 KIF3C ABCA2 FBXO44 HIP1R APBB1 FBXL16 PLXNB3 CPLX1 FAIM2 NAPA CAMK2N2 MAPK3 CLSTN3 AC255361.1 PSD
PLEKHB1 TNFSF12 CASKIN1 SLC25A22 SEMA3B STIM1 CACNB3 PITPNM1 POU6F1 NFIX MAPK8IP2 TMEM151B MAN2C1 ARHGEF7 GNAS NUMA1 SPEG INPP5J DAB2IP ADAP1 ACO2 CEND1 SV2A CEP170B ENO2
KCNC3 CALY XAB2 RHBDL1 HRH3 TSPYL5 CHERP TLE2 PPP1R14A ITPK1 SYN1 MTND4P26 CORO2B DLG4 TPP1 FA2H ADAMTS7P1 IQSEC3 SUN2 GNG7 MAP1S SPRYD3 SLC17A7 CBFA2T3 TSC22D4
DIRAS1 RUNDC3A LGI3 SEMA6B HSF4 SLC8A2 RNASE1 RAI1 CELF5 SHANK1 NPDC1 CRTC1 PPFIA3 CSRP1 SCN1B BOK ASPNAT FN3K GABBR1 ZNF865 PAQR6 DMTN FAM131B PICK1 VAMP2
EVL CHRD AP2A1 CDK18 NISCH SSH3 RP5-1187M17.10 PLXNB1 AP3B2 CCDC88B GNB1 SGSM2 IPO13 DNAJB2 MAP4 GDPD5 TRIM3 CRYAB MINK1 DMPK UNC5A RNASEK MEF2D PKD1 AP1G2
